Organism: Homo sapiens
Source: Rat Genome Database disease ontology annotations
Evidence codes: IEP expression pattern

Genes annotated directly (1):
- SLC7A5 (solute carrier family 7 member 5): disease progression, IEP PMID:18440724

Disease: large cell neuroendocrine carcinoma
A lung large cell carcinoma that derives from neuroendocrine cells.
Identifier: DOID:0050872
Parent terms: is a large cell carcinoma; is a lung large cell carcinoma
